TP73 (tumor protein p73)
Homo sapiens, ChEA3 tissue library, pancreas

Content: genes co-expressed with the factor in samples of this tissue

Co-expressed genes (300):
POLD1 TMEM201 ATAD3A CDT1 CAD GRWD1 TCOF1 NUP210 ERFE CLN6 FOXRED2 ARMC6 TOMM40 VARS1 PKMYT1 MCIDAS PEX14 PFAS MEPCE DDX12P E2F1 SHC1 DNAAF5 MCM5 PYCR3
BOP1 TBL3 WDR62 LIG1 ESPL1 FANCA CELSR1 NUP188 TTLL12 SLC7A5 SAMD1 SAPCD2 RPS6KA4 CCNF PPRC1 TEDC2 MYBBP1A SIGMAR1 ERCC2 TUBB4B ORAI1 CTU2 EEFSEC ZNF574 SLC19A1
FASN SMPD4 HGH1 MBOAT7 THOP1 MEN1 CTD-2135J3.4 AGRN PTBP1 PC ISL2 PAQR4 CCDC102A KIF18B ZC3H18 SLC1A5 MCM2 DHX37 PIEZO1 TRIM28 CHST14 C19orf47 POLRMTP1 NCLN DYNC2I2
NCAPD2 KIF24 RPAP1 CHAF1A ENTREP3 RCCD1 PPAN-P2RY11 TACC3 TMEM250 INTS1 RUVBL2 H2AX OTX1 DHCR7 FAM53A HROB GJD3 NOC2L MYBL2 NOC4L CDC25B POLA2 IPO4 INCENP ADISSP
HCFC1 ADCY3 SLC25A10 RAVER1 VAC14 FANCG POLE DHCR24 PEX10 AHCY CHERP KIF7 TONSL MCM7 LMNB2 PELP1 MICALL1 KIF22 TROAP MCM4 TYSND1 SACK1H TEDC1 TICRR RP11-424C20.2
MEAK7 GTSE1 EPOP SLC5A6 UHRF1 POLD2 PHF19 ADRM1 FNDC10 ZMYND19 TAS1R3 TMEM185B TSPAN4 RCE1 WDR4 ZNF628 KIFC1 LTB4R2 E2F4 FBXL19 FANCE NCAPH2 MRM1 PKN3 SARS2
CDAN1 NDOR1 GPR137 TIMELESS USP5 FLOT2 RP11-1166P10.1 GTPBP3 IFRD2 MOCOS RRP9 SMYD5 FOXRED1 XRCC3 B4GALT2 NLRX1 ZFP64 SUV39H1 EPHA2 DHRS13 NLE1 RBM42 AKT1S1 GMEB2 PLK1
SHMT2 DUTP2 SLC2A4RG SNX8 ACTMAP TK1 SCAF1 IQGAP3 ZNF696 VTI1BP4 TRIP6 CEP72 RELT BAG6 MARVELD1 PCNX3 ACD TRIM65 FJX1 FASTKD4 QPCTL NELFB SRM GJB3 TIGD5
CPTP DOLPP1 MTHFD1 TUBG1 CPNE1 DAGLB DBF4B NECAB3 NUP62 SYDE1 THEM6 KRT8P45 ITGA3 ARHGAP39 CABLES2 PEDS1-UBE2V1 JAG2 CLUH ATRIP BRME1 LRRC8E HDGF RPTOR ATP5MF-PTCD1 LAMA5
SCRIB CLMB CDC45 BCL9L FLII GLB1L2 FOSL1 DDX54 PANX2 PYCR1 ALDH16A1 PPP5C OSR2 SCAMP4 ZNF341 RP13-39P12.2 LBX2 C11orf68 DNMT1 RP1-130H16.18 FDXR KPTN PRMT7 FAM86C1P PTDSS2
TXNRD2 RECQL4 EIF3C PROSER2 CHMP1A GALNS SETD1A BCAN GSS CAPNS1 HSPBP1 FPGS TBC1D2 RP11-22B23.1 NRM C19orf48P TEAD4 WNT7B HSF1 EHD1 AC112497.1 AP2A1 CCNO DDX49 NPRL3
MED22 TAF6 TOP1MT ZNF865 MTX1LP NSD2 MAZ NAT10 ANKRD9 RAD54L PUF60 ALDH4A1 APEX2 NSUN5 RPUSD1 KCTD15 IRX5 CORO1B RP11-49I11.3 THSD4 NCDN NCAPH PPP1CA SDHA NOL6
